Set: Trachea-t Cell
Species: Homo sapiens
Database: Enrichr library Tabula Sapiens
Set type: marker genes of a cell type
Resource: https://tabula-sapiens-portal.ds.czbiohub.org/

Genes (100):
RPL9 RPS14 TMSB10 B2M FAU RPL19 MT-CO1 RPL27A RPL5 RPS19 RPS24 RPS15A MT-CYB ACTG1 RPS28 RPL12 RPS3A RPL30 RPS16 RPL35A RPS27A RPL8 HLA-DRA RPS8 RPL23A
RPS4X RPL18A RPS5 RPL21 RPL26 RPS23 RPSA NACA RPLP1 RPL7A RPL41 ZFP36L2 RPL11 RPS21 FTL UBA52 EEF1B2 RPL6 RPS27 MT-CO3 RPL10A RPL38 RPL7 RPL29 RPS11
RPS15 HLA-C TPT1 S100A4 RPS3 RPL37A RACK1 RPL3 H3-3B MT-CO2 RPS7 RPS6 PTMA RPS2 RPL36 RPS25 RPL15 MT-ND3 HLA-A MT-ATP6 RPS10 EEF1A1 TMSB4X GAPDH RPL34
JUND RPS29 RPS9 RPL18 RPL39 RPS18 HLA-B FTH1 RPS13 CD74 RPLP2 SRGN BTG1 MT-ND4 RPL32 RPS20 RPL13A EIF1 RPL37 CCL21 RPL28 RPLP0 RPL14 RPL35 RPL27
